Gene list: 15897907-SuppTable2
Species: Homo sapiens
Database: Harmonizome dataset GeneSigDB Published Gene Signatures
Study: PMID:15897907
Link: http://genesigdb.org/genesigdb/signaturedetail.jsp?signatureId=15897907-SuppTable2
Set type: PubMedID
Association: gene-PubMedID associations by PubMedID of publication reporting gene signature
Measurement: association by data aggregation

Genes (3125):
A2M, AACS, AAMDC, AASDHPPT, ABAT, ABCA1, ABCA12, ABCA3, ABCA8, ABCC3, ABCC4, ABCC5, ABCG1, ABHD11, ABHD2, ABHD6, ABLIM1, ACAA1, ACAA2, ACACA, ACACB, ACAD8, ACADL, ACADM, ACADSB,
ACAT1, ACBD3, ACE2, ACKR1, ACKR3, ACOT13, ACOT2, ACOT7, ACOT9, ACOX1, ACOX2, ACOX3, ACP1, ACP5, ACP6, ACSF2, ACSL1, ACSL3, ACSL4, ACSL5, ACSL6, ACSM3, ACSS3, ACTA2, ACTG2,
ACTL6A, ACTR2, ACTR3B, ACTR6, ACY1, ACYP1, ADA2, ADAM12, ADAM28, ADAM9, ADAMDEC1, ADAMTS1, ADAMTS5, ADAMTSL3, ADARB1, ADCY1, ADCY2, ADCY7, ADCY9, ADD3, ADGRA3, ADGRG1, ADGRG2, ADGRG6, ADGRL2,
ADGRL3, ADGRL4, ADH1B, ADIPOQ, ADIPOR2, ADIRF, ADK, ADM, ADORA2A, ADRA2A, AEBP1, AFF1, AGA, AGFG1, AGL, AGO2, AGPAT5, AGPS, AGR2, AGTR1, AHNAK, AHNAK2, AHSA2P, AIDA, AIM2,
AIMP1, AK2, AK4P3, AKAP1, AKAP12, AKAP7, AKAP9, AKR1A1, AKR1B1, AKR1B10, AKR1C2, AKR1C3, AKR1D1, AKR7A2, AKR7A3, AKT1, AKT3, ALB, ALCAM, ALDH1A1, ALDH2, ALDH3A2, ALDH3B2, ALDH5A1, ALDH6A1,
ALDH7A1, ALG13, ALG8, ALOX15B, ALOX5, AMD1, AMFR, AMIGO2, AMMECR1, AMPH, AMY1C, AMZ2, ANG, ANGPT1, ANGPTL2, ANGPTL4, ANK3, ANKLE2, ANKMY2, ANKRD27, ANKRD46, ANKRD6, ANO1, ANOS1, ANP32E,
ANPEP, ANTKMT, ANXA1, ANXA3, ANXA4, ANXA8, ANXA9, AOC3, AOX1, AP1AR, AP1M2, AP3M2, APBB2, APLP2, APOBEC3A, APOBEC3B, APOBEC3G, APOC1, APOD, APOE, APOL1, APOL3, APP, APPBP2, APPL1,
AQP1, AQP3, AQP9, AR, ARAP2, AREG, ARFGEF1, ARFGEF2, ARFIP2, ARG2, ARGLU1, ARHGAP12, ARHGAP15, ARHGAP29, ARHGAP32, ARHGAP6, ARHGAP8, ARHGDIB, ARHGEF3, ARHGEF40, ARHGEF9, ARID5B, ARL3, ARL4C, ARMC1,
ARMCX1, ARMCX2, ARNT2, ART3, ASAP2, ASB13, ASCC2, ASCC3, ASCL1, ASF1A, ASNS, ASPH, ASPM, ASPN, ASRGL1, ASS1, ATAD2, ATF1, ATF3, ATG5, ATP10D, ATP11B, ATP1A2, ATP1B1, ATP2B1,
ATP2B4, ATP2C1, ATP5PD, ATP6V0A4, ATP6V0E2, ATP6V1C1, ATP6V1G1, ATP7A, ATP7B, ATP8A1, ATP9A, ATP9B, ATXN1, ATXN3, AURKA, AUTS2, AXL, AZGP1, AZIN1, B3GALNT1, B4GALT5, BACE2, BAG1, BAG2, BAMBI,
BARD1, BASP1, BAZ1A, BBOF1, BBOX1, BBS1, BBS10, BBX, BCAP29, BCCIP, BCHE, BCKDHB, BCL11A, BCL2, BCL2A1, BCL3, BDH2, BEX1, BEX3, BEX4, BGN, BHLHE40, BHLHE41, BICD2, BID,
BIK, BIN1, BIRC3, BIRC5, BLCAP, BLMH, BLNK, BLTP2, BLVRA, BLVRB, BMAL2, BMERB1, BMI1, BMP7, BMPR1A, BNIP3, BNIP3L, BOLA2, BOP1, BPTF, BRINP3, BSCL2, BSG, BSPRY, BST2,
BTBD3, BTG1, BTG2, BTG3, BTN3A2, BTN3A3, BUB1, BUB1B, BUB3, C11orf71, C14orf132, C1GALT1, C1orf115, C1orf116, C1QA, C1QB, C1QBP, C1QTNF3, C1R, C1RL, C1S, C2CD2, C2CD5, C3, C3AR1,
C3orf52, C4B, C5AR1, C6orf120, C7, C8orf33, CA12, CA2, CACNA1D, CACNA2D2, CACNA2D3, CACYBP, CADM1, CADPS2, CALB2, CALCA, CALCB, CALD1, CALML4, CALML5, CAMK2B, CAMK2N1, CAND1, CAND2, CANT1,
CAP2, CAPN2, CAPN6, CAPN9, CAPZA2, CARD10, CASC3, CASD1, CASP1, CASP4, CASP7, CASP8AP2, CAST, CATSPERB, CAV1, CAV2, CBR3, CBR4, CBS, CBX1, CCDC47, CCDC59, CCDC6, CCDC88A, CCDC91,
CCL13, CCL18, CCL19, CCL2, CCL20, CCL3L1, CCL5, CCL8, CCN1, CCN2, CCN3, CCN5, CCN6, CCNA2, CCNB1IP1, CCNB2, CCNC, CCND1, CCND2, CCNE1, CCNE2, CCNG1, CCNG2, CCR1, CCR2,
CCR5, CCT2, CD14, CD163, CD164, CD2, CD24P4, CD302, CD36, CD38, CD3D, CD44, CD47, CD48, CD52, CD53, CD55, CD58, CD59, CD69, CD74, CD86, CD8A, CD9, CD93,
CD99, CDC14B, CDC16, CDC23, CDC25B, CDC42BPA, CDC42EP3, CDC50A, CDC50B, CDC6, CDC7, CDCA3, CDCP1, CDH1, CDH11, CDH19, CDH2, CDH3, CDH5, CDK1, CDK17, CDK19, CDK8, CDKN1A, CDKN1B,
CDKN1C, CDKN2A, CDKN2C, CDKN3, CDR2L, CEACAM1, CEACAM5, CEACAM6, CEACAM7, CEBPB, CEBPD, CEBPG, CELF2, CELSR1, CELSR2, CEMIP, CEMIP2, CENPA, CENPE, CENPF, CENPN, CENPU, CEP15, CEP170P1, CEP55,
CEP57, CEP76, CERS2, CERS4, CERS6, CES1, CFAP298, CFB, CFD, CFH, CFHR1, CFHR4, CFI, CFLAR, CGA, CHCHD7, CHD1, CHD7, CHEK1, CHI3L1, CHI3L2, CHMP2A, CHN1, CHN2, CHORDC1,
CHPT1, CHRDL1, CHST1, CHST15, CHST2, CIB1, CILP, CIRBP, CITED2, CKAP2, CKB, CKMT1A, CKS1B, CKS2, CLCA2, CLCN4, CLDN1, CLDN3, CLDN4, CLDN8, CLDND1, CLEC11A, CLEC2B, CLEC4A, CLEC5A,
CLEC7A, CLGN, CLIC3, CLIC4, CLK1, CLMN, CLN3, CLN5, CLSTN2, CLU, CMAS, CMC2, CNIH4, CNN3, CNTNAP2, COA3, COBL, COBLL1, COCH, COIL, COL10A1, COL11A1, COL14A1, COL15A1, COL16A1,
COL1A1, COL1A2, COL2A1, COL3A1, COL4A2, COL4A5, COL4A6, COL5A1, COL5A2, COL6A1, COL6A2, COL6A3, COL8A2, COL9A1, COL9A2, COL9A3, COLEC12, COMP, COMT, COPE, COQ2, CORIN, CORO1A, CORO1C, COTL1,
COX11, COX6C, COX7A1, CP, CPA3, CPB1, CPD, CPE, CPM, CPNE1, CPNE3, CPS1, CPVL, CRABP1, CRABP2, CRAT, CREB3L2, CREBBP, CREBL2, CREBZF, CRIM1, CRIP2, CRIPT, CRISP3, CRISPLD2,
CRLF1, CRNKL1, CROT, CRYAB, CRYBB2, CRYBG1, CRYZ, CSAG2, CSF1R, CSF2RB, CSGALNACT1, CSN3, CSNK1A1, CSPG4, CSRP2, CST3, CST4, CST6, CSTA, CSTB, CTAG2, CTBP2, CTBS, CTDSPL, CTH,
CTNNAL1, CTNND1, CTNND2, CTPS1, CTSB, CTSC, CTSD, CTSF, CTSH, CTSK, CTSL, CTSO, CTSS, CTSV, CTSZ, CTTN, CUL3, CUL4A, CX3CL1, CX3CR1, CXADR, CXCL1, CXCL10, CXCL11, CXCL12,
CXCL13, CXCL14, CXCL2, CXCL5, CXCL6, CXCL9, CXCR4, CYB561, CYB5A, CYB5R1, CYB5R2, CYBA, CYBB, CYBRD1, CYC1, CYFIP2, CYLD, CYP1B1, CYP24A1, CYP26A1, CYP26B1, CYP2B6, CYP2J2, CYP4B1, CYP4F8,
CYTIP, DAAM1, DAB2, DACH1, DACT1, DALRD3, DAP, DAPK1, DARS1, DBF4, DBI, DBNDD2, DCAF10, DCAF6, DCAF7, DCK, DCLK1, DCLRE1C, DCN, DCP2, DCPH1, DCX, DCXR, DDAH1, DDAH2,
DDC, DDHD2, DDIT4, DDR1, DDT, DDX17, DDX18, DDX60, DEF8, DEFB1, DENND1B, DENND2B, DENND2D, DEPDC1, DEPP1, DEPTOR, DERA, DERL1, DESI2, DGLUCY, DHCR24, DHCR7, DHPS, DHRS2, DHRS7,
DHRS7B, DHX40, DHX9, DICER1, DIO1, DIO2, DIP2C, DIPK1A, DIRAS3, DKC1, DKK1, DKK3, DLC1, DLEU2, DLG5, DLGAP5, DLK1, DLX2, DMD, DMXL1, DMXL2, DNAAF11, DNAJB6, DNAJB9, DNAJC1,
DNAJC12, DNAJC15, DNAJC6, DNAJC9, DNALI1, DNM1L, DNM3, DNPH1, DOCK2, DOCK4, DOCK9, DONSON, DPF2, DPM3, DPT, DPYD, DPYSL2, DPYSL3, DRAM1, DRC8, DRC9, DSC2, DSC3, DSCC1, DSE,
DSG1, DSG2, DSG3, DST, DTL, DTNA, DUSP1, DUSP10, DUSP14, DUSP4, DUSP5, DUSP6, DUSP7, DYNC1LI1, DYNC2H1, DYNC2LI1, DYRK2, DZIP1, DZIP3, E2F1, E2F3, E2F5, E2F8, EAF2, EAPP,
EBAG9, ECEL1, ECHDC1, ECHDC2, ECHDC3, ECI1, ECI2, ECM1, ECM2, ECT2, EDDM3B, EDNRA, EDNRB, EDRF1, EEF1A2, EEF1E1, EFCAB11, EFEMP1, EFEMP2, EFHC1, EFHD1, EFNA1, EFNA4, EFNB2, EFR3A,
EFS, EGF, EGFL6, EGFR, EGLN3, EGR1, EGR2, EGR3, EHF, EHHADH, EIF1AX, EIF4E, EIF4EBP1, EIF4EBP3, EIF5AL1, ELAPOR1, ELF3, ELF5, ELK3, ELMO2, ELOC, ELOVL2, ELOVL4, ELOVL5, ELOVL6,
ELP5, EMC2, EMP1, EMP2, EMP3, EMX2, EN1, ENC1, ENDOD1, ENO2, ENOSF1, ENPP1, ENPP2, ENPP4, ENSA, EOGT, EOLA2, EPAS1, EPB41L1, EPB41L2, EPB41L3, EPB41L4B, EPCAM, EPHA3, EPHX1,
EPHX2, EPS15, EPS8, EPYC, ERAP1, ERAP2, ERBB2, ERBB3, ERBB4, ERBIN, ERG, ERGIC2, ERLIN2, ERO1A, ESR1, ESRP1, ESRP2, ESRRG, ETFA, ETFB, ETNK1, ETV1, EVA1B, EVI2A, EVI2B,
EVL, EXOC2, EXOC7, EXOSC4, EXOSC8, EXT1, EYA2, EZH2, EZR, F12, F13A1, F2R, F2RL1, F3, F8, FABP4, FABP5P11, FABP7, FADD, FADS1, FAH, FAIM, FAIM2, FAM13A, FAM171A1,
FAM174B, FAM216A, FAM234B, FAM3C, FANCI, FANCL, FAP, FAR2, FARP1, FAS, FASN, FAT1, FBL, FBLN1, FBLN2, FBLN5, FBN1, FBN2, FBP1, FBXL14, FBXL5, FBXL7, FBXO2, FBXO3, FBXO5,
FBXW7, FCER1G, FCGBP, FCGR1A, FCGR2B, FCGR2C, FCHSD2, FCMR, FCN1, FCN2, FDFT1, FDPS, FDX1, FDXR, FEM1C, FEN1, FERMT2, FGB, FGF13, FGF9, FGFR2, FGFR3, FGFR4, FGG, FGL2,
FHL1, FHL2, FILIP1L, FJX1, FKBP1B, FKBP5, FLI1, FLNB, FLRT2, FLRT3, FMO1, FMO2, FMO5, FMOD, FMR1, FNBP1, FNDC3B, FNTA, FOCAD, FOLR1, FOS, FOXA1, FOXC1, FOXG1, FOXM1,
FOXO3, FRY, FRZB, FST, FTSJ3, FUBP1, FUCA1, FUT8, FXYD3, FXYD5, FXYD6, FYB1, FYCO1, FYN, FZD1, FZD10, FZD5, FZD6, FZD7, G0S2, G6PD, GAA, GABARAPL3, GABBR1, GABBR2,
GABRA5, GABRB1, GABRE, GABRP, GADD45A, GADD45B, GAL, GALC, GALE, GALNT10, GALNT12, GALNT14, GALNT3, GALNT6, GALNT7, GAMT, GAS1, GAS2L1, GAS6, GATA2, GATA3, GATA6, GATM, GBP1, GBP2,
GCAT, GCC2, GCH1, GCLM, GCNT1, GCSH, GDF15, GDPD3, GEM, GFPT2, GFRA1, GFUS, GGH, GGT1, GGTLC1, GHR, GIMAP4, GIMAP6, GINS1, GINS2, GJA1, GLA, GLCE, GLDC, GLIPR1,
GLRB, GLRX, GLS, GLT8D1, GLUL, GM2A, GMDS, GMFB, GMFG, GMNN, GMPR, GMPR2, GMPS, GNAI1, GNAQ, GNAS, GNE, GNG11, GNG12, GNLY, GNMT, GOLGA8A, GOLIM4, GOLM1, GOLPH3L,
GOLT1B, GP2, GPAA1, GPATCH2, GPC3, GPC4, GPD1L, GPD2, GPER1, GPHRB, GPI, GPM6A, GPM6B, GPNMB, GPR137B, GPR161, GPR171, GPR18, GPR183, GPR37, GPR65, GPR87, GPRC5A, GPRC5B, GPRC5C,
GPSM2, GPX2, GPX3, GPX4, GPX7, GRAMD1C, GRAMD2B, GRB10, GRB14, GRB7, GREB1, GREM1, GRIA2, GRK6, GRP, GSAP, GSDMB, GSE1, GSN, GSPT2, GSTA1, GSTK1, GSTM1, GSTM3, GSTP1,
GSTT1, GSTT2, GSTZ1, GTPBP4, GUCY1A1, GUCY1B1, GULP1, GUSB, GUSBP3, GYG2, GZMA, GZMB, GZMK, H1-0, H1-1, H1-10, H1-2, H2AC11, H2AC19, H2AC25, H2AC8, H2AJ, H2AX, H2BC12, H2BC21,
H2BC5, H2BC6, H2BC7, H2BC8, H2BC9, H3-3B, H3C10, H3C4, H4C12, HACD1, HACD2, HACD3, HAPLN1, HAS2, HBA1, HBB, HBS1L, HCAR3, HCK, HCLS1, HCP5, HDAC2, HDAC4, HDAC9, HDDC2,
HEATR1, HEBP1, HEBP2, HECA, HEPH, HERC5, HERC6, HEY1, HGD, HGF, HHAT, HHIPL2, HILPDA, HINT1, HK2, HLA-A, HLA-B, HLA-C, HLA-DMA, HLA-DMB, HLA-DPA1, HLA-DPB1, HLA-DQA1, HLA-DQB1, HLA-DQB2,
HLA-DRA, HLA-DRB1, HLA-DRB4, HLA-E, HLA-F, HLTF, HMG20B, HMGB2, HMGB3, HMGCR, HMGCS1, HMGCS2, HMGN3, HMGN4, HMGN5, HMMR, HMOX1, HNMT, HNRNPD, HNRNPH2, HOMER1, HOOK1, HOPX, HOXA10, HOXB2,
HOXB6, HOXB7, HOXC10, HOXC6, HPD, HPGD, HPSE, HPX, HRAS, HS3ST1, HS3ST3A1, HSD11B1, HSD17B1, HSD17B11, HSD17B2, HSD17B4, HSD17B6, HSD3BP2, HSP90AB1, HSPA13, HSPA14, HSPA1B, HSPA2, HSPA4, HSPA4L,
HSPA6, HSPB1, HSPB8, HTATIP2, HTRA1, IBTK, ICAM1, ICAM2, ID2, ID3, ID4, IDH1, IDH2, IDI1, IDO1, IER3, IER5, IFI16, IFI27, IFI30, IFI35, IFI44, IFI44L, IFI6, IFIH1,
IFIT1, IFIT3, IFIT5, IFITM1, IFNGR1, IFRD1, IFT122, IFT25, IFT57, IFT74, IGF1, IGF1R, IGF2, IGF2BP2, IGF2BP3, IGF2R, IGFBP2, IGFBP3, IGFBP4, IGFBP5, IGFBP6, IGHA1, IGHD, IGHGP, IGHM,
IGKV1-13, IGKV3-20, IGLL3P, IGLL5, IGSF1, IGSF3, IGSF6, IKBKB, IL10RA, IL13RA1, IL15, IL17RB, IL18, IL1B, IL1R1, IL1RN, IL20RA, IL24, IL27RA, IL32, IL33, IL6R, IL6ST, IL7R, ILF3,
IMPA1, IMPA2, INAVA, INHBA, INHBB, INPP4B, INPP5F, INSIG1, INTS7, IPO5, IQCK, IQGAP2, IRAK1, IRF1, IRF6, IRF7, IRF9, IRS1, IRS2, IRX5, ISG15, ISG20, ISLR, ISOC1, ISYNA1,
ITGA6, ITGAM, ITGAV, ITGB1BP1, ITGB5, ITGB6, ITGBL1, ITIH5, ITK, ITM2A, ITM2C, ITPKB, ITPR1, ITPR2, ITPR3, ITPRID2, IVNS1ABP, JADE2, JADE3, JAG1, JAM2, JCHAIN, JPT1, JUN, JUP,
KANK1, KANK2, KAT2B, KAT6B, KATNA1, KAZN, KBTBD11, KCNF1, KCNJ2, KCNK1, KCNK15, KCNK5, KCNMA1, KCNN4, KCNS3, KCTD12, KCTD14, KCTD3, KCTD9, KDELR2, KDELR3, KDM4B, KHDRBS3, KIAA0040, KIAA0232,
KIF11, KIF13B, KIF14, KIF15, KIF16B, KIF1A, KIF20A, KIF23, KIF2C, KIF4A, KIF5C, KIN, KIT, KLF10, KLF4, KLF5, KLHDC2, KLHL2, KLHL7, KLK10, KLK11, KLK5, KLK6, KLK7, KLRF1,
KMO, KMT5B, KPNA2, KPNA3, KRCC1, KRT14, KRT15, KRT16, KRT18, KRT19, KRT20, KRT23, KRT5, KRT6A, KRT6B, KRT7, KRT8, KRT81, KTN1, KYAT3, KYNU, LACTB2, LALBA, LAMA2, LAMA3,
LAMA4, LAMB1, LAMB2, LAMB3, LAMC1, LAMC2, LAMP1, LAMP2, LAMP3, LAMP5, LAP3, LAPTM4B, LAPTM5, LASP1, LBP, LBR, LCK, LCN2, LCP2, LDAH, LDB2, LDHB, LDLR, LDLRAD4, LDOC1,
LEF1, LEPR, LEPROTL1, LGALS1, LGALS2, LGALS3, LGALS3BP, LGALS7B, LGALS8, LGMN, LGR4, LGR5, LHFPL6, LHX2, LIMA1, LIMCH1, LIMK2, LLGL2, LMCD1, LMO3, LMO4, LOX, LOXL1, LOXL2, LPAR1,
LPCAT1, LPGAT1, LPIN1, LPL, LPXN, LRBA, LRIG1, LRP10, LRP12, LRP1B, LRP2, LRRC1, LRRC15, LRRC17, LRRC31, LRRC40, LRRC59, LRRC8B, LRRC8D, LRRFIP1, LRRK1, LRRTM4, LSM1, LSM14A, LSM7,
LTB, LTBP1, LTBP2, LTBP3, LTF, LUC7L3, LXN, LY6D, LY6E, LY75, LY96, LYN, LYPD3, LYPLA1, LYSET, LYST, LYZ, LZTFL1, M6PR, MACIR, MAD2L1, MAF, MAFF, MAGEA12, MAGEA2,
MAGEA3, MAGEA4, MAGEA9, MAGED1, MAGED4, MAGI2, MAGOH, MAGOHB, MAL, MALL, MAN1A1, MAN2A1, MAN2B2, MANSC1, MAOA, MAOB, MAP1B, MAP2K3, MAP2K4, MAP2K6, MAP3K4, MAP3K5, MAP3K7, MAP4K3, MAP4K5,
MAP7, MAP9, MAPK13, MAPK9, MAPT, MARCHF3, MARCHF6, MARCHF8, MARCKS, MARCO, MAST4, MATN2, MATN3, MB, MBD4, MBOAT2, MBP, MCCC1, MCCC2, MCF2L, MCL1, MCM10, MCM2, MCM4, MCM5,
MCM6, MCM7, MCUR1, MDC1, MDK, MDN1, ME1, MEAK7, MED1, MED13, MED13L, MED16, MED17, MED24, MEF2C, MEGF9, MEIS2, MEIS3P2, MELK, MERTK, MEST, MET, METRN, MEX3C, MEX3D,
MFAP2, MFAP3L, MFAP5, MFHAS1, MGLL, MGP, MIA3, MICA, MICAL1, MICAL2, MICALL1, MICB, MICU2, MID1, MIDEAS, MIEF1, MINDY1, MINPP1, MIPEP, MIR24-1, MIR601, MIR650, MIR939, MKI67, MKNK2,
MKRN1, MLF1, MLF2, MLLT11, MLPH, MLXIP, MMD, MME, MMP1, MMP10, MMP11, MMP12, MMP13, MMP16, MMP2, MMP3, MMP7, MMP9, MNDA, MOCOS, MOCS2, MORC2, MORC4, MOXD1, MPC2,
MPHOSPH6, MPHOSPH9, MPPED2, MPZL1, MPZL2, MR1, MRC1, MREG, MRFAP1L1, MRPL13, MRPL15, MRPL34, MRPL40, MRPL58, MRPL9, MRPS12, MRPS14, MRPS2, MRPS28, MRPS30, MRPS7, MRS2, MS4A4A, MS4A6A, MSH2,
MSLN, MSMB, MSMO1, MSN, MSR1, MSX2, MT1E, MT1F, MT1G, MT1H, MT1X, MTA1, MTARC2, MTCL1, MTERF3, MTFR1, MTHFD2, MTMR2, MTMR4, MTSS1, MTUS1, MUC1, MUC16, MX1, MX2,
MXI1, MXRA5, MXRA8, MYB, MYBL1, MYBPC1, MYC, MYCBP2, MYCN, MYH10, MYH11, MYL6B, MYL9, MYLIP, MYLK, MYO10, MYO1B, MYO1D, MYO5C, MYO6, MYOF, MYOM2, MYT1L, N4BP2L1, N4BP2L2,
NAAA, NAB1, NADK, NADSYN1, NAIP, NAMPTP1, NANS, NAP1L1, NAP1L3, NASP, NAT1, NAT2, NAV2, NAXD, NBEA, NBL1, NBN, NBR1, NCALD, NCAPD2, NCAPG, NCBP1, NCBP2, NCF1, NCF2,
NCK1, NCOA2, NCOA3, NDC1, NDC80, NDFIP1, NDN, NDNF, NDP, NDRG1, NDRG2, NDUFA2, NDUFAF3, NDUFAF4, NDUFS4, NDUFS8, NEAT1, NEBL, NECAB3, NECAP1, NEDD4, NEDD4L, NEDD9, NEK2, NEK4,
NELFCD, NELL2, NEMP1, NET1, NETO2, NF1, NFASC, NFATC1, NFE2L3, NFIB, NFIL3, NFIX, NFU1, NGRN, NHERF1, NIBAN1, NID1, NID2, NIPBL, NKG7, NLGN4X, NLK, NLRP2, NME1-NME2, NME2,
NME3, NME5, NME7, NMI, NMRK1, NMT2, NMU, NNMT, NNT, NOL11, NOL4, NOLC1, NOP16, NOP2, NOP56, NOTCH2NLA, NOVA1, NOX4, NPDC1, NPEPPS, NPL, NPR3, NPY5R, NQO1, NQO2,
NR1D2, NR2C1, NR2E1, NR2F1, NR2F2, NR3C1, NR4A2, NRAS, NRBF2, NRCAM, NREP, NRG1, NRIP1, NRIP3, NRN1, NRP1, NRTN, NT5C2, NT5DC2, NTRK2, NUAK1, NUCB2, NUDT15, NUDT21, NUDT3,
NUDT4, NUDT9, NUP107, NUP160, NUP205, NUP210, NUP85, NUP88, NUP98, NUPR1, NUSAP1, NXN, NXT2, OAS1, OAS2, OAS3, OASL, OAZ3, OBI1, OBSL1, ODAM, ODC1, OGFOD3, OGN, OGT,
OIP5, OLFM1, OLFM4, OLFML2B, OLFML3, OMD, OPA1, OPN3, OPTN, ORM2, OSBPL10, OSBPL1A, OSBPL3, OSBPL8, OSBPL9, OSR2, OSTM1, OXCT1, OXLD1, OXTR, P2RY13, P2RY14, P2RY2, P3H2, P4HA1,
P4HB, P4HTM, PAAF1, PADI2, PAFAH1B3, PAICS, PAIP1, PAK1, PAK1IP1, PAK2, PALLD, PALM2AKAP2, PALMD, PALS2, PAM, PANK3, PAPOLA, PAPSS1, PAPSS2, PAQR3, PARP12, PARVA, PATZ1, PAWR, PAX2,
PAXIP1, PBK, PBX1, PBX3, PCCA, PCDH7, PCDH8, PCDH9, PCDHAC2, PCGF2, PCID2, PCLAF, PCM1, PCMT1, PCMTD2, PCNA, PCNX4, PCOLCE, PCOLCE2, PCP4, PCSK5, PCSK6, PCTP, PCYOX1, PDCD2,
PDCD4, PDCD5, PDCD6, PDE4B, PDE4DIP, PDE8A, PDGFC, PDGFD, PDGFRA, PDGFRL, PDK3, PDLIM1, PDLIM2, PDLIM3, PDLIM4, PDLIM5, PDP1, PDPN, PDSS1, PDXK, PDZD2, PDZK1, PDZK1IP1, PDZRN3, PDZRN4,
PEG10, PELI1, PENK, PER1, PER2, PER3, PERP, PEX11A, PEX13, PEX3, PEX5L, PEX6, PEX7, PFDN4, PFKFB3, PFKM, PFKP, PFN1, PFN2, PGAP3, PGBD5, PGC, PGGHG, PGK1, PGM3,
PGRMC1, PGRMC2, PHB1, PHGDH, PHKB, PHLDA1, PHLDA2, PHLPP1, PHYH, PI15, PI3, PI4KA, PICALM, PID1, PIEZO2, PIGF, PIGG, PIGK, PIGT, PIK3CA, PIK3CB, PIK3CD, PIK3R1, PIK3R3, PIP,
PIP5K1B, PIR, PITPNC1, PITRM1, PJA2, PKIA, PKM, PKN2, PKP1, PKP2, PLA2G10, PLA2G2A, PLA2G4A, PLA2G4C, PLA2G7, PLAA, PLAAT1, PLAAT2, PLAAT3, PLAAT4, PLAC1, PLAC8, PLAGL1, PLAT, PLAU,
PLAUR, PLBD1, PLCB1, PLCB4, PLCE1, PLCG2, PLCH1, PLCL1, PLCL2, PLEK, PLEKHA5, PLEKHB1, PLEKHF2, PLEKHS1, PLIN1, PLIN2, PLK2, PLN, PLOD2, PLPP1, PLPP2, PLPP3, PLS1, PLS3, PLSCR1,
PLSCR4, PLTP, PLXNB2, PLXNC1, PMAIP1, PMEPA1, PMP22, PMVK, PNISR, PNMA2, PNMA8A, PNMT, PNN, PNP, PNPLA4, PODXL, POGK, POGLUT2, POLB, POLD3, POLE2, POLG2, POLI, POLR1D, POLR2L,
POLR3G, POMZP3, PON2, PON3, POP4, POT1, POU2AF1, PPAT, PPFIA1, PPFIBP2, PPIC, PPIF, PPL, PPM1B, PPM1D, PPM1H, PPP1CB, PPP1R2, PPP1R3C, PPP1R3D, PPP1R9A, PPP2R1B, PPP3CA, PPP3CB, PRAME,
PRC1, PRDX4, PRELID3B, PRELP, PREP, PREPL, PRIM1, PRKACB, PRKAR1A, PRKAR2B, PRKCB, PRKCH, PRKCI, PRKD3, PRKDC, PRKX, PRLR, PRNP, PROM1, PROS1, PRPF3, PRPS2, PRPSAP1, PRR15L, PRR16,
PRRG1, PRSS16, PRSS2, PRSS21, PRSS23, PRSS8, PRUNE1, PRUNE2, PSCA, PSD3, PSIP1, PSMB10, PSMB3, PSMB4, PSMB8, PSMB9, PSMD11, PSMD12, PSMD3, PSME4, PSMF1, PSMG1, PSPC1, PSPH, PTBP2,
PTBP3, PTCH1, PTEN, PTER, PTGDS, PTGER2, PTGER3, PTGER4, PTGES, PTGIS, PTGS2, PTH2R, PTHLH, PTK2, PTK6, PTN, PTP4A1, PTPN13, PTPRC, PTPRD, PTPRF, PTPRG, PTPRK, PTPRN2, PTPRT,
PTPRZ1, PTRH2, PTTG1, PTX3, PUF60, PUM3, PURA, PUS7, PVALB, PXDC1, PXDN, PXMP4, PYCARD, PYGL, QDPR, QKI, QPCT, QPRT, QRSL1, QSOX1, RAB11A, RAB11FIP1, RAB25, RAB27A, RAB29,
RAB2A, RAB31, RAB38, RAB40B, RAB4B, RABEP1, RABEP2, RABGAP1L, RABGGTB, RACGAP1, RAD21, RAD51AP1, RAD51C, RAD54B, RAE1, RAI2, RALA, RALGAPA1, RALGPS1, RALYL, RAMP1, RANBP9, RAP1GDS1, RAP2C, RAPGEFL1,
RARA, RARRES1, RARRES2, RASA1, RASGRP1, RASSF2, RB1, RB1CC1, RBBP4, RBBP8, RBCK1, RBM47, RBM8A, RBMS1, RBP1, RBP4, RBPMS, RCAN1, RCBTB1, RCHY1, RCN1, RCN3, RDX, RECK, RECQL,
REEP1, REEP5, RELN, REPS2, RERGL, RESF1, RET, RETREG1, RETSAT, RFC3, RFC4, RFC5, RFTN1, RFX5, RGCC, RGS1, RGS10, RGS2, RGS4, RGS5, RGS7, RHOB, RHOBTB1, RHOBTB3, RHOH,
RIF1, RIGI, RIMS3, RIN2, RIOX2, RIPK4, RIPOR2, RLIG1, RLN2, RMDN1, RMND1, RNASE1, RNASE4, RNASE6, RNASET2, RND1, RND3, RNF11, RNF114, RNF128, RNF138, RNF141, RNF170, RNF24, RNF43,
RNF6, ROBO1, ROPN1B, RORA, RPA1, RPL18A, RPL19, RPL29, RPL31, RPL39L, RPP40, RPS21, RPS6KA2, RPS6KB1, RPS7, RRAGD, RRAS2, RRM2, RRP15, RRP1B, RRS1, RSAD2, RSU1, RTCA, RTN1,
RTN3, RTP4, RUBCNL, RUNX1, RUNX1T1, RUNX3, RXYLT1, RYK, S100A13, S100A14, S100A2, S100A4, S100A6, S100A7, S100A8, S100A9, S100B, S100P, SAA1, SAC3D1, SACS, SAMSN1, SAP18, SAP30, SAR1B,
SAT1, SATB1, SATB2, SAV1, SAXO6, SC5D, SCAMP1, SCARB2, SCCPDH, SCD, SCG5, SCGB1D2, SCGB2A1, SCGB2A2, SCHIP1, SCML1, SCNN1A, SCPEP1, SCRG1, SCRIB, SCRN1, SCUBE2, SDC1, SDC2, SDC4,
SDF4, SDHB, SDS, SEC14L2, SEC16A, SEC23A, SEC23B, SEC24C, SEC24D, SEC61A2, SEC63, SEH1L, SEL1L3, SELE, SELENBP1, SELENOP, SELL, SEMA3B, SEMA3C, SEMA3F, SEMA4C, SENP6, SEPHS1, SEPHS2, SEPTIN10,
SEPTIN2, SEPTIN6, SERHL2, SERINC4, SERPINA1, SERPINA3, SERPINA5, SERPINA6, SERPINB1, SERPINB2, SERPINB3, SERPINB4, SERPINB5, SERPINB6, SERPINB7, SERPINB9, SERPINE2, SERPINF1, SERPING1, SERPINH1, SERPINI1, SERTAD2, SESN1, SET, SETMAR,
SEZ6L2, SF3B3, SFN, SFRP1, SFRP4, SFXN1, SGCB, SGCE, SGCG, SGK1, SGK3, SGMS1, SH2D1A, SH3BGR, SH3BGRL, SH3BP4, SH3YL1, SHANK2, SHMT2, SHOC2, SHOX2, SHROOM2, SHTN1, SIAH2, SIDT1,
SIGIRR, SIK1, SINHCAF, SIRPA, SIX2, SKAP2, SKP1, SKP2, SLAMF7, SLAMF8, SLC12A1, SLC12A2, SLC15A2, SLC16A1, SLC16A3, SLC16A5, SLC16A6, SLC19A2, SLC1A1, SLC1A4, SLC22A4, SLC24A3, SLC25A1, SLC25A24, SLC25A32,
SLC25A4, SLC26A2, SLC26A3, SLC27A2, SLC27A3, SLC27A6, SLC2A10, SLC2A3, SLC2A5, SLC31A1, SLC33A1, SLC35A1, SLC35A3, SLC35B1, SLC35D1, SLC35E2B, SLC35E3, SLC35F2, SLC38A1, SLC38A6, SLC39A14, SLC39A4, SLC39A6, SLC39A8, SLC43A3,
SLC44A4, SLC46A3, SLC47A1, SLC49A3, SLC4A4, SLC52A2, SLC5A6, SLC67A1, SLC6A14, SLC6A8, SLC7A11, SLC7A5, SLC7A7, SLC9A6, SLC9D1, SLCO3A1, SLF2, SLK, SLPI, SMAD1, SMAD3, SMAP1, SMARCA1, SMARCA2, SMARCA4,
SMARCD2, SMARCD3, SMARCE1, SMC2, SMC3, SMC4, SMCHD1, SMCO4, SMG8, SMPDL3A, SMS, SMURF2, SMYD2, SMYD3, SNAI2, SNAPC1, SNORA11, SNORA21, SNORD68, SNRPD1, SNRPD2, SNURF, SNX1, SNX10, SNX7,
SOAT1, SOBP, SOCS2, SOCS5, SOCS6, SOD2, SORBS1, SORBS2, SORD, SORL1, SOSTDC1, SOWAHC, SOX10, SOX11, SOX4, SOX9, SP110, SPAG1, SPAG16, SPAG4, SPAG5, SPAG6, SPANXA2, SPARC, SPARCL1,
SPART, SPATA20, SPDEF, SPECC1L, SPHAR, SPHK1, SPOCK1, SPON1, SPP1, SPRED2, SPRR1A, SPRR1B, SPRY1, SPTLC2, SPTSSA, SQLE, SQOR, SRD5A1, SREBF1, SREK1, SRGN, SRI, SRPK1, SRPX, SRPX2,
SRSF11, SRSF6, SS18L1, SSBP2, SSPN, SSR1, ST14, ST3GAL1, ST3GAL6, ST6GAL1, ST6GALNAC2, ST6GALNAC5, ST8SIA1, STAG2, STAM, STAT1, STAU2, STBD1, STC1, STC2, STEAP1, STEAP3, STEAP4, STIL, STK17A,
STK24, STK32B, STK38L, STK39, STMN1, STMN2, STOM, STOML2, STON1, STS, STXBP1, STYK1, SUB1, SUCLA2, SULF1, SULT1C2, SUPT4H1, SUSD4, SUZ12, SV2B, SVIL, SWAP70, SYBU, SYCP1, SYCP2,
SYNC, SYNCRIP, SYNDIG1, SYNE3, SYNGR1, SYNGR2, SYNGR3, SYNJ2, SYNM, SYNPO2L, SYT1, SYT13, SYT17, TACC2, TACO1, TACSTD2, TAF1A, TAF1D, TAF2, TAF5, TAGLN, TANK, TAP1, TAP2, TAPBPL,
TARBP1, TASOR2, TAT, TBC1D12, TBC1D16, TBC1D30, TBC1D31, TBC1D4, TBC1D9, TBCD, TBL1X, TBL1XR1, TBX10, TBX3, TCAF1, TCEA2, TCEAL1, TCEAL2, TCEAL4, TCEAL9, TCF4, TCF7L1, TCF7L2, TCFL5, TCIM,
TCN1, TCP1, TDO2, TENT5A, TERF1, TES, TESMIN, TEX14, TEX264, TEX30, TF, TFAM, TFAP2A, TFAP2B, TFDP1, TFDP2, TFEC, TFF1, TFF3, TFPI, TFPI2, TFRC, TGFA, TGFB1I1, TGFB2,
TGFB3, TGFBI, TGFBR3, TGM2, THBD, THBS1, THBS2, THBS4, THEM6, THEMIS2, THOC5, THY1, TIA1, TIAM1, TIGAR, TIMP1, TIMP3, TIMP4, TJP1, TJP2, TJP3, TK1, TKT, TLE1, TLE4,
TLR1, TLR2, TLR3, TLR7, TM4SF1, TM7SF2, TMA16, TMED3, TMED7, TMEFF1, TMEM100, TMEM106B, TMEM123, TMEM131L, TMEM132A, TMEM135, TMEM14A, TMEM158, TMEM164, TMEM176A, TMEM176B, TMEM204, TMEM254, TMEM268, TMEM38B,
TMEM41B, TMEM45A, TMEM47, TMEM62, TMEM87A, TMEM97, TMF1, TMPO, TMPRSS11E, TMPRSS2, TMPRSS3, TMSB15A, TMSB15B, TMT1A, TMX1, TMX4, TNC, TNFAIP3, TNFAIP6, TNFAIP8, TNFRSF10B, TNFRSF11B, TNFRSF17, TNFRSF21, TNFSF10,
TNFSF13, TNFSF4, TNIK, TNKS, TNNT1, TOB1, TOB2, TOGARAM1, TOM1L1, TOMM20, TOP2A, TOPBP1, TOX3, TP53, TP53BP2, TP53TG1, TP63, TPBG, TPD52, TPD52L1, TPGS2, TPK1, TPM1, TPM2, TPM4,
TPR, TPSAB1, TPST2, TPX2, TRAF3IP3, TRAF4, TRAF5, TRAFD1, TRAK2, TRAM1, TRAPPC13, TRBC2, TREM1, TRGC2, TRIB1, TRIB2, TRIB3, TRIL, TRIM2, TRIM22, TRIM24, TRIM29, TRIM34, TRIM36, TRIM37,
TRIM68, TRIP13, TRIP6, TRIT1, TRMT11, TRMT1L, TRPA1, TRPS1, TRPV6, TSC22D3, TSNAX, TSPAN1, TSPAN12, TSPAN13, TSPAN3, TSPAN31, TSPAN5, TSPAN6, TSPAN7, TSPAN8, TSPYL4, TSPYL5, TTC12, TTC13, TTC17,
TTC19, TTC3, TTC39A, TTC9, TTK, TTLL12, TTLL4, TTYH1, TUBA4A, TUBB2A, TUBB2B, TUBB6, TUBD1, TUBG1, TUBGCP3, TUFT1, TULP3, TUSC3, TVP23B, TWIST1, TXNIP, TYMP, TYMS, TYROBP, U2AF1,
U2SURP, UAP1, UBA1, UBA6, UBAP2, UBE2C, UBE2D1, UBE2E3, UBE2I, UBE2L3, UBE2L6, UBE3A, UBE3B, UBR7, UBXN7, UCHL1, UCHL3, UCHL5, UCK2, UCKL1, UCP2, UEVLD, UGCG, UGDH, UGT2B28,
UGT2B4, UGT8, ULK2, UNC13B, UPF3A, UPF3B, UPK1A, UQCRH, USP1, USP13, USP18, USP32, USP46, UST, UTP18, UTP25, UVRAG, VAV3, VCAM1, VCAN, VCPKMT, VDAC3, VDR, VEGFA, VEGFD,
VEZF1, VGLL1, VLDLR, VMP1, VNN1, VPS13B, VPS13C, VPS28, VPS37C, VRK1, VRK2, VSIG4, VSNL1, VTCN1, VWA5A, WARS1, WASF1, WASF3, WBP11, WDR19, WDR41, WFDC2, WFS1, WIF1, WIPF1,
WIPF2, WIPI1, WLS, WNT5A, WNT5B, WSB1, WT1, WTAP, WWC1, WWC3, WWP1, WWTR1, XAF1, XAGE1B, XBP1, XIST, XK, YAP1, YBX1, YBX3, YEATS2, YEATS4, YES1, YTHDC2, YWHAZ,
ZBED2, ZBED8, ZBTB10, ZBTB16, ZBTB18, ZBTB20, ZC2HC1A, ZC3H13, ZCCHC10, ZCCHC24, ZDHHC13, ZDHHC17, ZDHHC4, ZEB1, ZEB2, ZFAND1, ZFP36L2, ZFPM2, ZFYVE16, ZIC1, ZIM2, ZKSCAN1, ZMYM2, ZMYND11, ZMYND8,
ZNF107, ZNF165, ZNF185, ZNF217, ZNF226, ZNF239, ZNF281, ZNF292, ZNF350, ZNF365, ZNF395, ZNF415, ZNF423, ZNF587, ZNF593, ZNF652, ZNF702P, ZNF83, ZNF91, ZNHIT3, ZNHIT6, ZSCAN18, ZSCAN31, ZWILCH, ZWINT
